Organism: Mus musculus
Source: miEAA, miRBase Seed family mature

microRNAs (1):
- mmu-miR-6908-3p

microRNA set: CACUCUC
